# puf60

Organism: Homo sapiens
Source: Harmonizome dataset GeneRIF Biological Term Annotations
Set type: biological term
Association: gene-biological term associations from literature-supported statements describing functions of genes
Measurement: association by literature curation

poly-U binding splicing factor 60KDa. This gene encodes a nucleic acid-binding protein that plays a role in a variety of nuclear processes, including pre-mRNA splicing and transcriptional regulation. The encoded protein forms a complex with the far upstream DNA element (FUSE) and FUSE-binding protein at the myelocytomatosis oncogene (MYC) promoter. This complex represses MYC transcription through the core-TFIIH basal transcription factor. Alternatively spliced transcript variants encoding multiple isoforms have been observed for this gene. [provided by RefSeq, Aug 2012] (NCBI Entrez Gene Database, 22827)

Genes (2):
- PUF60 (poly(U) binding splicing factor 60)
- SCRIB (scribble planar cell polarity protein)
